# NSC727447

Organism: Homo sapiens
Source: Probes & Drugs

Targets (14):
- ALDH1A1 (aldehyde dehydrogenase 1 family member A1): biochemical pActivity 4.85
- ALOX15 (arachidonate 15-lipoxygenase): biochemical pActivity 4.8
- ERVW-4 (endogenous retrovirus group W member 4): biochemical pActivity 5.12
- FBXO3 (F-box protein 3): biochemical pActivity 4.75
- FFP: biochemical pActivity 4.65
- HPGD (15-hydroxyprostaglandin dehydrogenase): biochemical pActivity 4.85
- HSD17B10 (hydroxysteroid 17-beta dehydrogenase 10): biochemical pActivity 5.8
- KDM4E (lysine demethylase 4E): biochemical pActivity 4.55
- KMT2A (lysine methyltransferase 2A): biochemical pActivity 4.4
- MAPK1 (mitogen-activated protein kinase 1): biochemical pActivity 4.4
- MAPT (microtubule associated protein tau): biochemical pActivity 4.55
- MEN1 (menin 1): biochemical pActivity 4.4
- RNASEH1 (ribonuclease H1): biochemical pActivity 4.97
- RNHA: biochemical pActivity 4.0
